biotin biosynthetic process
Pseudomonas aeruginosa PAO1, Gene Ontology annotations

The chemical reactions and pathways resulting in the formation of biotin, cis-tetrahydro-2-oxothieno(3,4-d)imidazoline-4-valeric acid.

Identifier: GO:0009102
Synonyms: biotin anabolism; biotin biosynthesis; biotin formation; biotin synthesis; vitamin B7 biosynthesis; vitamin B7 biosynthetic process
Parent terms: is a biotin metabolic process; is a water-soluble vitamin biosynthetic process; is a sulfur compound biosynthetic process; is a monocarboxylic acid biosynthetic process
Aspect: biological process
Evidence codes: IBA biological aspect of ancestor; IEA electronic annotation

Genes annotated directly (1):
- PA0503 (biotin synthesis protein BioC): involved in, IEA

Genes annotated directly: involved in, IBA (7):
PA0730, rhlA, PA0132, PA0221, PA5313, PA4805, spuC

Genes annotated directly: involved in, IEA; IBA (4):
bioB, bioA, bioF, bioD
